Organism: Gallus gallus
Source: Gene Ontology annotations
Aspect: biological process
Evidence codes: IBA biological aspect of ancestor; IEA electronic annotation

Genes annotated directly (4):
- PTPN23 (protein tyrosine phosphatase, non-receptor type 23): involved in, IBA
- SNF8 (SNF8, ESCRT-II complex subunit): involved in, IBA
- STAM (signal transducing adaptor molecule): involved in, IBA
- VPS36 (vacuolar protein sorting 36 homolog): involved in, IBA; IEA

GO term: protein transport to vacuole involved in ubiquitin-dependent protein catabolic process via the multivesicular body sorting pathway
The process of directing proteins towards the vacuole that contributes to protein catabolism via the multivesicular body (MVB) pathway.
Identifier: GO:0043328
Synonyms: protein targeting to vacuole during ubiquitin-dependent protein breakdown via the MVB pathway; protein targeting to vacuole during ubiquitin-dependent protein degradation via the MVB pathway; protein vacuolar targeting during ubiquitin-dependent protein catabolic process via the MVB pathway; protein vacuolar targeting during ubiquitin-dependent protein catabolism via the MVB pathway; protein-vacuolar targeting during ubiquitin-dependent protein breakdown via the MVB pathway; protein-vacuolar targeting during ubiquitin-dependent protein degradation via the MVB pathway
Parent terms: is a intracellular protein transport; is a late endosome to vacuole transport via multivesicular body sorting pathway; is a protein localization to vacuole; is a establishment of protein localization to vacuole; part of ubiquitin-dependent protein catabolic process via the multivesicular body sorting pathway
